microRNA set: regulation of signal transduction by p53 class mediator
Species: Homo sapiens
Database: miEAA, miRPathDB GO Biological process mature

microRNAs (21):
hsa-miR-19a-3p, hsa-miR-200c-3p, hsa-miR-494-3p, hsa-miR-125b-5p, hsa-miR-26a-5p, hsa-miR-615-3p, hsa-miR-19b-3p, hsa-miR-126-3p, hsa-miR-451a, hsa-miR-181a-5p, hsa-miR-128-3p, hsa-miR-182-5p, hsa-miR-625-3p, hsa-miR-223-3p, hsa-miR-708-5p, hsa-miR-133b, hsa-miR-548at-5p, hsa-miR-193b-3p, hsa-miR-138-5p, hsa-miR-21-5p, hsa-miR-125a-5p
